SMPD3 (Homo sapiens): relations recorded in MSigDB transcription factor motif sets

SMPD3 has its expression controlled by EBF2; FOXO4; KAT2B; LEF1; LMO2; MAZ; MEIS1; OR5I1; REL; RELA; SP1; STAT1; STAT5B; TCF3; ZBTB14.